microRNA set: Atrioventricular Septal Defect
Species: Homo sapiens
Database: miEAA, HMDD precursor

microRNAs (3):
hsa-mir-518e, hsa-mir-96, hsa-mir-518f
